Wnt signaling pathway, planar cell polarity pathway
Gallus gallus, Gene Ontology annotations

A type of non-canonical Wnt signaling pathway in which Wnt binding to its receptor on the surface of a target cell results in the activation small G proteins such as Rho, Rac, and Cdc42 which, in turn activate effectors, including C-Jun N-terminal kinase (JNK) and Rho kinase (Rok). The signaling ends with change in the transcription of target genes and/or reorganisation of the cytoskeleton.

Identifier: GO:0060071
Synonyms: PCP pathway; planar cell polarity pathway; Wnt receptor signaling pathway, planar cell polarity pathway; Wnt receptor signalling pathway, planar cell polarity pathway; Wnt-activated signaling pathway, planar cell polarity pathway
Parent terms: is a non-canonical Wnt signaling pathway
Aspect: biological process
Evidence codes: IBA biological aspect of ancestor; IEA electronic annotation; IMP mutant phenotype

Genes annotated directly (2):
- WNT11 (Wnt family member 11): involved in, IMP (occurs in maxillary process mesenchyme) PMID:25008326
- VANGL2 (VANGL planar cell polarity protein 2): involved in, IBA

Genes annotated directly: involved in, IEA (4):
DVL1 FZD3 PRICKLE1 RYK
